# semicircular canal development

Organism: Danio rerio
Source: ZFIN single-gene phenotypes, by affected structure or process
Aspect: biological process

The progression of the semicircular canal from its initial formation to the mature structure.

Genes whose perturbation gives this phenotype (11):
- lepa (leptin a): (disrupted) WT + MO2-lepa ZDB-PUB-120802-10
- thrb (thyroid hormone receptor beta): (disrupted) AB + MO4-thrb ZDB-PUB-160124-1
- cldn7b (claudin 7b): (delayed) cldn7b<ihb255Gt/ihb255Gt> (AB) ZDB-PUB-170824-4
- lepr (leptin receptor): (disrupted) WT + MO1-lepr ZDB-PUB-120802-10
- wls (Wnt ligand secretion mediator): (disrupted) WT + MO1-wls ZDB-PUB-100726-22; (disrupted) WT + MO2-wls ZDB-PUB-100726-22
- nbl1 (NBL1, DAN family BMP antagonist): (disrupted) WT + MO2-nbl1 ZDB-PUB-090330-11
- pi4kb (phosphatidylinositol 4-kinase, catalytic, beta): (disrupted) WT + MO1-pi4kb ZDB-PUB-090330-11
- ildr1b (immunoglobulin like domain containing receptor 1b): (delayed) AB + MO1-ildr1b ZDB-PUB-140706-15
- pink1 (PTEN induced kinase 1): (disrupted) WT + MO3-pink1 ZDB-PUB-090330-11
- arf1 (ARF GTPase 1): (disrupted) WT + MO2-arf1 ZDB-PUB-090330-11
- s1pr2 (sphingosine-1-phosphate receptor 2): (disrupted) WT + MO1-s1pr2 ZDB-PUB-131122-15

Further genes annotated to more specific terms (22):
adgrg6, cdh2, cog4, ext2, eya1, gly, grhl2b, irx1a, jag1b, kif15, mafba, mir15a-1, mir18a, otogl, otx1, psmb1, psmc3, ptena, rbm24a, sox10, tbx1, tmie

Identifier: GO:0060872
Parent terms: is a tube development; is a animal gross anatomical part developmental process; part of inner ear development
Child terms with annotated genes: semicircular canal morphogenesis (22); lateral semicircular canal development (1)
